DOK7
Homo sapiens, miEAA, miRTarBase mature

microRNAs (2):
- hsa-miR-124-3p
- hsa-miR-375-3p
